# Hypomature enamel

Organism: Homo sapiens
Source: Human Phenotype Ontology gene annotations

Enamel with a white or brown discoloration without hypoplasia.

Genes with this phenotype in their diseases (2):
- MMP20 (matrix metallopeptidase 20): amelogenesis imperfecta hypomaturation type 2A2 (OMIM:612529, 2/2)
- CLDN16 (claudin 16): renal hypomagnesemia 3 (OMIM:248250, 1/6)

Identifier: HP:0033786
Synonyms: Enamel opacity
Parent terms: is a Abnormal dental enamel morphology
